pyrimidine nucleobase catabolic process
Rattus norvegicus, Gene Ontology annotations

The chemical reactions and pathways resulting in the breakdown of pyrimidine nucleobases, 1,3-diazine, organic nitrogenous bases.

Identifier: GO:0006208
Synonyms: pyrimidine base breakdown; pyrimidine base catabolic process; pyrimidine base catabolism; pyrimidine base degradation
Parent terms: is a pyrimidine nucleobase metabolic process; is a nucleobase catabolic process; is a pyrimidine-containing compound catabolic process
Child terms with annotated genes: thymine catabolic process (3); uracil catabolic process (2)
Aspect: biological process
Evidence codes: IBA biological aspect of ancestor; IDA direct assay; IEA electronic annotation; ISO sequence orthology

Genes annotated directly (2):
- Dpyd (dihydropyrimidine dehydrogenase): acts upstream of or within, ISO | involved in, IDA PMID:1629785; IEA; ISO
- Dpys (dihydropyrimidinase): involved in, IBA; ISO

Shown not to apply (5):
- Crmp1 (collapsin response mediator protein 1): involved in, IBA
- Dpysl2 (dihydropyrimidinase-like 2): involved in, IBA
- Dpysl3 (dihydropyrimidinase-like 3): involved in, IBA
- Dpysl4 (dihydropyrimidinase-like 4): involved in, IBA
- Dpysl5 (dihydropyrimidinase-like 5): involved in, IBA

Further genes annotated to more specific terms (1):
- Aldh6a1 (aldehyde dehydrogenase 6 family, member A1)
